# bone marrow cell

Organism: Homo sapiens
Source: Harmonizome dataset TISSUES Curated Tissue Protein Expression Evidence Scores
Set type: tissue
Association: protein-tissue associations by integrating evidence from manual literature curation
Measurement: association by literature curation

The soft, fatty, vascular tissue that fills most bone cavities and is the source of red blood cells and many white blood cells. (BRENDA Tissue and Enzyme Source Ontology, BTO_0004850)

Genes (825):
AOC3 IL1RN BNIP2 MOB1A DOK3 RIPOR2 GP9 TSC22D4 FHL1 ABHD16A ABLIM3 IL6ST TC2N RAB11B MAP1B ADGRL4 LY6G6D COG3 PLA2G4C CD9 EPOR DSG2 RETREG2 CNTN2 CD36
CPQ CPN2 NECTIN1 CCT2 LYN LAMP2 HSP90B1 CAP1 SEPTIN5 SLC12A4 SNAP23 ICAM3 TNC YWHAE EIF3D TAGLN2 VCL SEBOX ICAM1 GRIK1 CNTN4 ENTPD5 FLNC ALCAM B3GNT1
RTN1 EIF5B SCAMP2 RSU1 JPT1 CLIP2 TAS2R14 ABI1 TAOK1 SHC2 RAB37 LCAT GAS2L1 PLA2G4A DDX18 ACBD3 EBAG9 C4B MPO PPME1 YWHAQ C4A HTR2A GAB2 NUP153
LSM14A IFNAR1 SLC9A1 ERP44 CD63 CETP SIGLEC6 S100A6 RHOA CTTN LASP1 SYAP1 AMPD2 TFRC FLII TMEM258 CCT6A HPS4 YWHAH MED15 ARPC2 IRS2 IFNAR2 RALA SERPINC1
PTPRJ APOA2 PDLIM7 POSTN CARD9 TM9SF4 EIF4ENIF1 KIF13B ATP6V1C1 NPLOC4 TGFB1 CLTC IGHA2 F11R APOF PPP1R2 FLNA CLU SUSD1 VWF RALBP1 SERPINA7 FETUB F11 ARPC5
SEMA4B ERAP2 APOH HSP90AA1 SBDS PAMR1 TNIK IGFBP5 GPLD1 NOS3 APRT DNM1 PRDX6 PVR SERPINF1 STIM1 ARHGAP6 MARK2 YWHAB ALDOA CDS2 TNN MAGED2 COPS3 GRIK3
ITIH3 YWHAG CXCL11 PTPN7 FLT4 DNAJC5 FERMT3 CSF1R PRKCSH MYCBP DOCK10 PTGDS C7 SMS EXOC1 EPS15 SEPTIN6 MYO18A ABCF1 OSBP PTDSS2 TMSB15A QSOX1 DNM1L LPAR4
ASAP2 GATB ECH1 EIF2S3 PPID LPIN2 C2CD3 C1QA RPS14 CTSD TNS1 ADD3 GRIK5 CRLF3 FGL2 VDAC2 KNG1 PTPRG ASAH1 AGFG1 MICALL2 ADAMDEC1 HDGF ORM1 MYO9B
MDK AFM IL27RA TCIRG1 SPTBN1 VCP BOLA2B MAP3K5 CD109 GP5 PPA2 SLC39A7 PDLIM5 GSTP1 GIT1 FBXL20 SULT1A4 TUFM FYB1 ANKS1A HPGDS PSMD5 RUVBL2 PSEN1 LEPR
VASN ANPEP DEFB1 EIF4H LGALS3BP DCP2 CLEC12A BTD ZYX UGT2B10 STARD3NL SYTL4 CD163 THBS1 F12 PRKAR1A TLR1 MST1 USP24 GOLM1 FARSA BCKDHA F8 ITGB4 AP3B1
GLB1 IGHM TUBA4A CLIC4 ADRA2A ZFPM2 CNN2 CHMP2A PTK2B SEPTIN2 NAPA ZNF232 EIF4G1 COASY SPARCL1 DAD1 HRG AP3D1 CSNK2A1 CAMK1 HSPD1 ACAN ACSS2 ANGPTL6 NSFL1C
PFKL CDH5 RPN2 EHD1 MAP3K11 PSMD12 CASS4 RCHY1 CFH RNASE4 UBE2G1 PPP1CA CACNA2D1 BTK LAT FRMD4B LRMDA CFAP95 TMX1 NRBP1 RAB3GAP2 SELP CCNY MYLK ADAMTS13
EIF4G2 NCAPG UBE2V2 NRP1 ITGA2B ASGR2 TCN1 LYVE1 AP1M1 VDAC1 ORM2 PTPRM ITGB2 NEO1 ABLIM1 PSMC2 NCK1 NEK2 EHD3 AGT HSPB1 MINPP1 UBASH3B OSBPL3 RAB11A
PRRC2A CDH13 SIGLEC14 ADAM10 COG5 ITGA6 APMAP TJP2 PRKAB1 TMEM245 DIAPH1 CGN CD44 CSPG4 CNTN3 KIT BCR COTL1 SERPINA6 RAP1A OSTF1 DBH KERA EIF4G3 PCDHA2
ARHGAP22 CMTM6 IFI35 EMD SYNRG CAT SERPINA1 NSD2 GP6 LDLR ITPKB COPB2 HADHB MDGA1 F13A1 CLPTM1 RNASE3 ME2 HSPG2 LAMA2 LIMA1 HLA-DMB TRIP10 ACTG1 ENDOD1
ATP13A1 HLA-A VAMP3 TFPI GRAP2 KSR1 C8A RAB1A CARHSP1 RAB27B AHSG SRC PGM2 WDR1 MAP3K7 SCARF1 PDCD5 RAN MYO18B MMRN1 DTD1 MAP3K2 SEPTIN11 JAM2 CNDP1
SRGAP3 ATL1 FAAH TMEM109 SERPING1 DCXR CNTN1 ARL6IP5 UTY B4GALT2 SAA4 SHH APP NCKIPSD HYAL1 DPP4 REPS1 FGG IL33R ESYT1 TBC1D5 IGFBP3 TPM3 SOD3 VASP
F13B C3 JCHAIN TST CAPN2 ZC3HAV1 ITGA2 ADGRF5 PPP1CB A2M PEAR1 RGS18 ANKRD12 LIPG MAP2K2 RAPGEF2 P2RX5 PGLYRP2 MAVS PNP ERO1B TFR2 CLEC3B RAB32 FSTL1
RAB6A HBA2 ZNF185 SUSD2 DSC2 TTR FGFR1 DCAF8 ADGRG6 ITGB1 STXBP5 PGRMC1 PLOD2 YARS1 PELO CA11 ACTN1 CD226 TASOR ATP8A1 APOM PROC F2 SLC6A4 PPP1R12A
RASA3 CYB5R1 ITGB3 C9 ANKIB1 P2RY1 ATP6V1E1 TSC1 ATP2A3 PTPN12 EIF4EBP1 MAN2A1 DSTN APOC4 VNN1 ADD1 SERPINA4 CTIF C1R LMAN1 SERPINA10 ASAP1 LTBP1 ETF1 GNG5
SVIL MAPK1 SIRPA CWC27 KLKB1 ITIH1 CPB2 MYH9 GP1BA MPIG6B CHL1 CDH6 TRPC6 TMBIM1 EIF4E MSN ALB GAA IFT81 HPX CTSK CDHR5 PLXNB1 BST1 NTRK2
ARHGAP35 SCFD1 SPN FREM2 RAP2B PDAP1 CD68 PTPRF ENPEP PCYOX1 B2M ROBO4 PDIA3 PDLIM1 RAB14 SULT1A3 DOK1 OPTC ACP5 MFAP4 DDT IGKV5-2 PRKCB HSPE1 VCAM1
PDE3A SNORA29 FAT2 STX7 NIPA1 ZW10 PHTF1 C5 KRT1 VPS4B HP SIRPB1 MAPK14 CERS2 PRKCD SLC18A2 P2RX1 CAVIN2 KRT12 OLFM1 TXNL1 LCP2 GP1BB SNTB1 CEACAM1
GLDC RAP1B GUSB CD2AP PRG4 SCRN1 PDCD10 PPIA CAPZB ANXA3 DCTN2 CP ICAM2 APOA1 GSN SLC3A2 CDKN2D ZFPM1 FKBP1A IL36B ERBIN FHOD1 C1S ACE SELL
CAPZA2 TBXA2R BAG6 KALRN SRP68 TJAP1 MAPK13 RAB31 GPD2 NCAM1 DBI TBXAS1 HGFAC FCN2 MANF SH3GL1 HTT CFHR1 DBNL ITIH2 TUBB1 IPO7 COL6A3 CXCL5 ATRN
PPBP ARPC3 IVD MTSS1 IQGAP2 FN1 PRMT5 RARS1 SUGT1 PKM DPEP2 HSP90AB1 CLASP1 SEC13 HUWE1 LYPLAL1 MTDH SNX3 ATP5PO NRCAM PRR4 HBA1 CFB EMILIN1 PLXDC2
C4BPB CALU DDTL MARCO LILRB5 LGALS1 HPSE SERPIND1 P4HB PYGB CFL1 PAK2 HABP2 MMRN2 CD34 NAGK GMIP FCGBP ITIH4 C4BPA MBL2 PPP1R14A CPNE9 LIMS1 PLXND1
C1orf35 TNXB DBN1 ALAD CCDC6 HINT1 MTHFD1 ITGA1 ECE1 AMBP SERPINF2 CTPS1 SNX17 FCER1G APCS MLC1 SEMA4D CDC42EP1 SORT1 GBF1 MEGF8 PLTP CCT4 DMTN UBA7
SAMHD1 ADCY6 FYN NCK2 LAMB1 PCDHB16 NDUFA11 FGB CD151 VNN2 STK39 PON3 PTN DYNLRB1 MAP4 ISL1 PRKCA SHBG F5 UBE2K SEC22B HNRNPDL C2 SERPINB1 LRG1
PTGES3 CANX TOMM70 PRKAA1 ARHGAP1 ECM1 SORD GRK2 PZP SYK LCN2 MATK SPTB CD14 ADAMTSL4 HEG1 EIF2B5 PDHA1 G6PD PSMD11 CHST7 BOLA2 PRKAR2A C6 HYOU1
BCAM ICOSLG ACTB ACLY NHERF1 S100A4 APOD CFP ANGPTL3 NLRP1 TKT LAMC1 SHANK3 CTSA AZGP1 ARHGEF2 STK10 PTPRZ1 PDE4D ARPC1A APOL1 FOXC1 ATP6V0D1 ANK1 PTGS1
EEF1G TIMP1 MASP1 MIF FGD3 TPM4 RABEP1 A1BG WAS SERPINA3 IFNA2 VAPB PTPRS ZDHHC8 SERPINA5 IHH PON1 APOB PIGR C1RL LAMP1 LIN9 TREML1 FCN3 FAP
LUM TF TMEM40 SKIC2 YWHAZ MINK1 CTSL GAPDH MERTK GXYLT1 IGFALS SLA IGHG3 CFI FGA LY6G6F TLN1 UBE4A MAPRE2 L1CAM PROS1 NPHS1 BCHE C8B ARHGEF12
